Gene list: PMC4660682 F5
Species: Homo sapiens
Database: Enrichr library PFOCR Pathways 2023
Study: PMC4660682
Set type: genes read from a pathway figure of a published paper
Resource: https://pfocr.wikipathways.org/

Genes (27):
ANPEP, APOA2, ASAH1, CD9, CRP, CSF1, EGF, HAMP, IL6ST, KLK1, KLK1B1, KLK1B11, KLK1B16, KLK1B21, KLK1B22, KLK1B24, KLK1B26, KLK1B27, KLK1B3, KLK1B4, KLK1B5, KLK1B8, KLK1B9, KLK3, LEP,
LGALS3BP, TXN
